Organism: Homo sapiens
Source: KEA3, The Kinase Library library
Content: substrates predicted from peptide-array kinase motifs

Predicted substrates (774):
ABL2, ABLIM3, ABRAXAS1, ABTB3, ACAP1, ACLY, ACOT7, ACTA1, ACTA2, ACTB, ACTC1, ACTG1, ACTG2, ADAM15, ADAM22, ADAR, ADCYAP1R1, ADRA1A, ADRA1B, AHCTF1, AHI1, AHNAK, AHNAK2, AKAP8, AKR1C3,
AKT2, AKT3, ALDOA, ALDOC, ALKBH5, ALPL, AMOTL2, ANAPC1, ANK3, ANKHD1, ANKRD34B, ANKRD50, ANO6, ANXA2, APBB1, APC, APLNR, APP, ARAF, ARAP3, ARFGAP1, ARFGAP2, ARFGEF1, ARHGAP15, ARHGAP23,
ARHGAP29, ARHGAP30, ARHGAP31, ARHGAP35, ARHGAP39, ARHGEF11, ARHGEF16, ARHGEF17, ARHGEF28, ARHGEF6, ARHGEF7, ARID1A, ARID4B, ARIH2, ARK2N, ARPP19, ASAP1, ASAP3, ASCC3, ASXL2, ATP1B4, ATP2B1, ATP8B4, ATXN2, BABAM1,
BAD, BAIAP2L2, BAX, BAZ1A, BCAM, BCL2L11, BCLAF1, BCLAF3, BCOR, BEST1, BIN2, BIVM, BLM, BLNK, BLTP1, BLVRA, BMP2K, BMPER, BRAF, BRD1, BRIX1, BRPF1, BRPF3, BUD13, C2CD4C,
CACNA1C, CALU, CAMK2A, CAMK2B, CAMK2D, CAMK2G, CAMLG, CAMSAP3, CAPN2, CAPZB, CARS1, CASC3, CASKIN1, CASP3, CASP9, CAV2, CBL, CCDC186, CCDC50, CCDC61, CCDC88C, CCNL1, CCT3, CCZ1, CCZ1B,
CD244, CD99, CDC25B, CDC25C, CDCA2, CDK12, CDK13, CDK17, CDK5RAP2, CELSR2, CENPC, CENPF, CEP170, CEP170B, CEP72, CERT1, CHAF1A, CKM, CLEC2L, CLIC1, CLSPN, CNKSR1, CNN1, CNOT1, CNOT12,
COL17A1, CORO1C, CORO7, CRACD, CRACDL, CRACR2B, CRK, CRKL, CRTC2, CRYBG3, CSNK1D, CSPP1, CTNND1, CTNND2, CX3CR1, CXXC1, CYB5R1, CYB5R3, CYP1B1, DCAF11, DCLK2, DCPH1, DDA1, DDX17, DDX5,
DEPTOR, DES, DGKZ, DHX15, DLC1, DLG5, DLGAP5, DMXL1, DNAJB14, DNAJC21, DOCK10, DOCK2, DOCK5, DOCK6, DOCK7, DOP1A, DPH7, DPYSL2, DPYSL5, DRD3, DRD4, DSP, DTX2, DVL1, DYNC1LI2,
DYNLT1, E2F3, E2F7, EEF2K, EEIG1, EEIG2, EEPD1, EHBP1L1, EIF3C, EIF3CL, EIF3E, EIF4B, EIF4G2, ELAVL1, ENSA, EPB41L2, EPHB2, EPS8, ERBIN, ERCC6L, ESPL1, ETFDH, EXPH5, FA2H, FAAP100,
FAM117A, FAM53B, FARP2, FASN, FBXO5, FGA, FIGNL1, FLNA, FLNC, FNBP1, FNDC3B, FOXO1, FOXO3, FOXO4, FRMD4A, FRMD4B, FRS2, FUBP3, FUNDC2, FUS, FXR2, G6PD, GAB2, GAD2, GDI1,
GDI2, GGCT, GIMAP1-GIMAP5, GIT1, GIT2, GJA1, GLCCI1, GLRX3, GPR68, GPRC5A, GPRIN1, GRB14, GSK3A, GTF2E2, GTF2I, GTF3C1, GYS1, HCFC2, HECA, HECTD1, HECTD4, HIC1, HIVEP2, HLA-A, HMCES,
HMGB1, HNRNPA0, HNRNPA1, HNRNPA2B1, HNRNPA3, HNRNPH3, HNRNPL, HNRNPLL, HNRNPM, HNRNPU, HOXA5, HSPA1A, HSPA1B, HTT, HUWE1, HYCC2, IBTK, IFRD1, IFT74, IGF1R, ILDR2, ILF3, INCENP, INF2, INSIG1,
IP6K1, IQGAP1, IQGAP2, IRAG2, IRAK1, IRF2BP2, IRF2BPL, IRS1, IRS4, IST1, ITCH, ITGA2B, ITPKB, ITPR3, ITPRID2, JMJD6, JMY, JPT2, JUNB, KAT7, KCNAB1, KCNAB2, KCNB2, KCTD3, KDF1,
KDM1A, KHDRBS1, KIAA0586, KIAA1614, KIDINS220, KIF14, KIF1C, KIF21A, KIF4A, KIF4B, KIR2DL4, KIRREL1, KMT2B, KMT2D, KRT19, KTI12, LARP6, LASP1, LAT2, LATS2, LCK, LDLRAD3, LEO1, LIMD1, LMBRD2,
LMNB2, LMO7, LPCAT2, LRCH4, LRFN1, LYSMD1, LYSMD4, LYST, MACF1, MADD, MALT1, MAP1S, MAP2K1, MAP3K20, MAP3K9, MAP4, MAP4K1, MAP4K4, MAP7, MAPK1, MAPK7, MAPKAP1, MAPT, MARK2, MAT2A,
MATR3, MAVS, MBP, MCPH1, MDH1, MDH2, METAP1, MEX3D, MICAL1, MID1IP1, MIGA2, MINK1, MOB1A, MOB1B, MOGS, MPLKIP, MRE11, MRTFA, MSL1, MTCL1, MTSS1, MTUS1, MUC1, MVB12A, MVB12B,
MYG1, MYOM2, MYRF, N4BP3, NAP1L4, NAV2, NCKAP1L, NCKAP5L, NCOR1, NEB, NEDD4, NEDD9, NET1, NEU3, NFAT5, NFATC2IP, NFIC, NFXL1, NHERF1, NHLRC2, NHSL1, NHSL3, NIN, NKTR, NOL6,
NOLC1, NPR1, NUMA1, NUP210, NUP50, NUP98, P3H3, PABPC4, PAK2, PAK3, PALLD, PANK4, PARD3, PARD6B, PARN, PASK, PAWR, PBX1, PCDH7, PCK2, PCM1, PCYOX1, PDE4D, PDHA1, PDHA2,
PDLIM4, PDLIM5, PDPK1, PEBP1, PER1, PER2, PEX1, PFAS, PFKP, PGK1, PHF2, PHF8, PHKB, PHRF1, PI4K2A, PIK3CG, PIK3R5, PKM, PKP1, PKP2, PKP4, PLA2G4A, PLEC, PLEKHA5, PLEKHA6,
PLEKHA7, PLPBP, PLPP1, PLPP6, POLR1C, PPFIBP2, PPHLN1, PPIA, PPIL6, PPME1, PPP1R12A, PPP1R13L, PPP1R3E, PPP1R3G, PPP1R7, PRAG1, PRAM1, PRKAG2, PRKAR1A, PRKCD, PRKCQ, PRPF40A, PRPF8, PRR15, PRRC2B,
PRRC2C, PRRG4, PRXL2B, PSD4, PSMA2, PSMC4, PTH1R, PTK2B, PTPN14, PTPRU, PUM1, PWP1, R3HCC1, RAB11FIP2, RAB27B, RAB4A, RABEP2, RABGEF1, RAD9A, RAF1, RALGAPA2, RALGAPB, RANBP2, RAPGEF2, RASGRP2,
RASGRP3, RASIP1, RASSF1, RBBP4, RBBP7, RBBP8NL, RBM12B, RBM39, RBM5, RBMX, RBMXL1, REEP4, RELCH, RELT, REM2, REPS1, RETREG3, REV1, RFC1, RFTN2, RGL2, RGS19, RGS3, RHBDD1, RHOB,
RIN2, RING1, RIPOR2, RIPOR3, RNASEH2A, RNF19A, RNF213, RNFT2, RPA2, RPL13A, RPL27A, RPL3, RPL4, RPRD2, RPS18, RPS6KA1, RPS6KA2, RPS6KA3, RPS6KA4, RPS6KA5, RRP12, RRP8, RUFY1, RUNDC3A, RUNX2,
RUNX3, RUSC2, SAMD4A, SAMD4B, SASH1, SBDS, SCAF11, SCAMP3, SEC16A, SEC24C, SEC61A1, SEC62, SEPHS2, SERBP1, SERPINB1, SERPINB9, SETD2, SF3B1, SFXN5, SH2D3A, SH3BP2, SH3KBP1, SH3PXD2A, SHC1, SIN3B,
SIPA1L1, SIPA1L2, SIPA1L3, SLC20A1, SLC20A2, SLC25A23, SLC26A2, SLC2A10, SLC4A2, SLC8B1, SLFN11, SLTM, SMAD4, SMARCA2, SMG7, SMPD3, SNTB1, SNX27, SNX3, SNX9, SON, SORT1, SPAST, SPATS2, SPEG,
SPEN, SPIN1, SPIRE1, SRC, SRCIN1, SRGAP2, SRP68, SRPRA, SRPRB, SRRM2, SRRM3, SRSF7, SRSF8, SRSF9, SSH2, STARD13, STC2, STXBP3, STXBP5, SUGP1, SUGT1, SUPT5H, SVIL, SYNE2, SYNJ2BP,
SYNJ2BP-COX16, SYTL2, SYTL5, TAB2, TAGLN, TAGLN2, TAGLN3, TAOK1, TAOK3, TARDBP, TBC1D13, TBC1D23, TBC1D7, TBK1, TCERG1, TCF20, TDRD3, TEF, TENM3, TEX2, TGFB1I1, TGFBRAP1, THRAP3, THSD1, TIAM1,
TIPE2, TJP1, TMEM119, TMEM201, TMEM233, TMEM51, TMEM74, TMIGD2, TNFRSF11A, TNIK, TNNT3, TNRC6B, TNS1, TOM1, TOR1AIP1, TP53BP1, TRA2A, TRA2B, TRAF2, TRAK1, TRAPPC14, TRHDE, TRIM2, TRIM24, TRIM27,
TRIM28, TRIM29, TRIM3, TRIM65, TRIO, TRIP12, TRIR, TRPM7, TRPS1, TSPYL1, TTN, TUBB1, TUSC2, UBAP1, UBAP2, UBAP2L, UBE2D1, UBE2D2, UBE2D3, UBE2D4, UBQLN4, UBR5, UFD1, UGDH, ULK1,
UNC119B, USP6NL, UVSSA, VANGL1, VAV2, VCP, VGLL1, VGLL4, VIPR2, VIRMA, VPS13D, WASHC2A, WASHC2C, WDR48, WDR59, WDR62, WIPF2, WNK1, WWC2, XIAP, XIRP1, XPA, XRCC5, XRCC6, XRN2,
YAP1, YBX1, YIF1A, YTHDC1, YTHDC2, YTHDF2, ZBTB7A, ZC3H13, ZDHHC18, ZDHHC5, ZFHX3, ZFYVE21, ZNF219, ZNF267, ZNF322, ZNF324B, ZNF326, ZNF395, ZNF446, ZNF516, ZNF521, ZNF574, ZNF622, ZYX

Kinase: MASTL (microtubule associated serine/threonine kinase like)
